RORA (Homo sapiens): relations recorded in MSigDB transcription factor motif sets

RORA controls expression of A1CF; ABAT; ABCA1; ABHD3; ABRA; ACO2; ACOXL; ACSL3; ACSL4; ADCYAP1; AFG3L2; AMY2A; ANGPT1; AOC2; AP1G2; AP3D1; APEX2; ARF5; ARF6; ARL6IP1; ARX; ASPH; ATP1B2; ATP1B4; ATP5MC1.
RORA controls expression of ATP5MF; ATP5PD; ATP6AP2; ATP6V1A; ATP8B2; ATPAF2; B3GALT2; BABAM1; BCL9; BEND4; BMAL1 [PMID 9079689, 9144434]; BTBD3; BZW2; C1GALT1C1; C1QTNF3; C1QTNF4; CACNA1A; CACNB2; CALCA; CAMK2B; CAMKK2; CCDC178; CCDC92; CDHR1; CDR2L.
RORA controls expression of CDYL; CHD2; CHRDL1; CHST1; CIRBP; CIRBP-AS1; CITED1; CLIP1; CLOCK; CLRN1; CMTM6; CNTF; CNTFR; CNTLN; CNTN2; CNTN6; COLQ; COX4I2; CREB1; CSAD; CSMD3; CTH; CUTA; CX3CL1; CXXC5.
RORA controls expression of CYP39A1; DAB2; DACT1; DBP; DCUN1D4; DMD; DTNA; DTNB; EFNA3; EGFLAM; EIF5A; ELAVL4; EME1; ENO3; EPHA3; EPHA7; ERN1; ESPN; ESRRB; EXTL2; FAM193B; FBXO30; FBXW4; FBXW7; FGF9.
RORA controls expression of FHDC1; FLI1; FSBP; GABARAPL1; GALT; GAS2; GEMIN7; GID4; GK; GLI1; GLYR1; GPR161; GRIA1; GRIK3; GRM1; GTF2IRD1; GUCY2F; H4C3; HCN1; HDAC9; HOMEZ; HOXA3; HOXB2; HOXB3; HPCA.
RORA controls expression of HSPA4L; HSPA9; HSPD1; HSPE1; IL17F; IL17RE; IL22; IL23R; IL7; INPP5A; IP6K2; IRAG1; ITGAX; IVNS1ABP; JAKMIP2; JARID2; JMJD1C; KAT5; KCNAB3; KCTD15; KDM3B; KHDRBS2; KIAA0586; KIF5A; KLF4.
RORA controls expression of KMT2C; KRT9; KTN1; LARGE1; LCA5; LCN2; LDB2; LINC00158; LINC00472; LINC00575; LMO1; LMO3; LONRF3; LPAR4; LRRC20; LRRC8A; LRRN2; MARCKS; MATK; MCC; MEDAG; MEF2C; MEIS2; MIEF1; MLLT6.
RORA controls expression of MMP14; MPP2; MPP3; MPRIP; MRPL27; MSI2; MYB; MYL3; MYLK; NAA25; NAA30; NAA40; NAA50; NAV1; NCKAP5; NDRG2; NECTIN1; NEFM; NELL2; NEO1; NFATC3; NFYA; NLK; NMT2; NOG.
RORA controls expression of NOL4; NPAS2 [PMID 9012850, 24196956]; NR2F2; NRL; NRP1; NRSN2; NTF3; NTM; NUBP2; OARD1; OGA; OGFOD1; ONECUT2; OPN1SW; PALS2; PBXIP1; PCBP4; PCDH18; PHF5A; PIM1; PITPNM1; PITX2; PKP3; PLA2G5; PLEKHH2.
RORA controls expression of PPP1R2C; PPP1R3A; PPP2CA; PPP2R5D; PPP4R3A; PSIP1; PTGR3; PYGM; R3HDM2; RAB3A; RALGPS2; RASA4; RASAL1; RBFOX1; RBMS1; RCOR1; REST; RGS6; RIPOR1; RLIM; RNF144B; RREB1; RTL9; RTN3; RYR1.
RORA controls expression of SAG; SARNP; SATB1; SCMH1; SEMA3A; SEMA3F; SH3GL2; SHH; SHISA5; SLA; SLC18A2; SLC22A6; SLC25A27; SLC4A7; SLC8A3; SMPX; SND1-IT1; SNTG1; SOCS2; SOCS4; SORBS2; SORCS1; SOX15; SP6; SPAG9.
RORA controls expression of SPOCK2; SPTAN1; SSX2IP; STAC2; STAU1; STEAP2; STEAP4; STK38; STRADB; SUCLA2; SYNE1; TAB3; TAF5L; TAOK1; TAOK2; TCF7; TDRP; TIMM9; TLE4; TMEFF2; TMEM35A; TMEM52B; TMPRSS3; TNRC6A; TPM3.
RORA controls expression of TRAP1; TREX2; TRIM29; TRMT10A; TSPAN7; TSPEAR; TTBK2; TTL; TTYH1; UBAC1; UBE2L3; UBE2R2; UBL3; UHRF2; URGCP; USP8; VAMP1; VAMP2; VASP; VNN3P; WDR72; YTHDF2; YWHAQ; ZDHHC21; ZFAND5.
RORA controls expression of ZFP36L1; ZMAT4; ZNF296; ZNF593; ZNF644; ZNF687; ZRANB1.
RORA has its expression controlled by CDC5L; CEBPA; CEBPB; CEBPD; CRX; ETS2; FOXA2; FOXD3; FOXF2; FOXJ1; FOXJ2; FOXO1; FOXO4; GATA1; GATA3; GFI1; HIF1A [PMID 7926749, 14742449]; HLF; HNF1A; KLF12; LEF1; LHX3; MAF; MAZ; MEIS1.
RORA has its expression controlled by MYOD1; NF1; NR3C1; PAX4; PAX5; PITX2; POU1F1; POU6F1; SMAD1; SMAD4; SPI1; VSX1; ZBTB14; ZEB1; ZIC1.